# Abdominal obesity metabolic syndrome

Organism: Homo sapiens
Source: Enrichr library DisGeNET
Set type: genes associated with a disease
Resource: https://www.disgenet.org

Genes (11):
PRKCI, CTF1, SLC12A3, MTTP, PPARG, PPARGC1A, PPARA, GUCY2C, NEIL1, LEP, SIRT3
